Set: TYRO3
Organism: Homo sapiens
Source: Harmonizome dataset KEA Substrates of Kinases
Set type: kinase
Association: substrate-kinase associations from low-throughput or high-throughput phosphoproteomics data
Measurement: association by data aggregation
TYRO3 protein tyrosine kinase. The gene is part of a 3-member transmembrane receptor kinase receptor family with a processed pseudogene distal on chromosome 15. The encoded protein is activated by the products of the growth arrest-specific gene 6 and protein S genes and is involved in controlling cell survival and proliferation, spermatogenesis, immunoregulation and phagocytosis. The encoded protein has also been identified as a cell entry factor for Ebola and Marburg viruses. [provided by RefSeq, May 2010] (NCBI Entrez Gene Database, 7301)
Link: http://www.ncbi.nlm.nih.gov/gene/7301

Genes (5):
PLCG1, TYRO3, RANBP9, FYN, SRC
